Organism: Homo sapiens
Source: Harmonizome dataset DisGeNET Gene-Disease Associations
Set type: disease
Association: gene-disease associations curated from genetic association studies
Measurement: genetic association by data aggregation from genome-wide association and other genetic association studies

Genes (10):
- ITM2B (integral membrane protein 2B)
- APH1B (aph-1B gamma-secretase subunit)
- SYP (synaptophysin)
- GSN (gelsolin)
- GPC1 (glypican 1)
- SLC2A9 (solute carrier family 2 member 9)
- APP (amyloid beta precursor protein)
- CST3 (cystatin C)
- SLC2A6 (solute carrier family 2 member 6)
- CLU (clusterin)

Gene list: Dementia, Familial Danish
Link: https://www.disgenet.org/browser/0/1/0/C1861735
